SRP-dependent cotranslational protein targeting to membrane, translocation (GO:0006616)
Caenorhabditis elegans, WormEnrichr library Coexpression Predicted GO Biological Process 2018

Set type: genes predicted for the term from their co-expression with genes already linked to it

Genes (200):
sgt-1, pfn-1, Y74C10AL.2, casc-3, rsp-4, fkb-1, dnj-9, mxl-2, pas-6, tin-13, cebp-2, Y22D7AL.10, unc-50, arx-6, ins-2, cyn-5, snu-13, C18A3.3, sam-4, Y48A6B.3, fkb-2, copz-1, cox-4, C01G10.7, mrps-16,
spcs-2, cuc-1, mlc-5, sec-61.G, mog-3, mrps-18A, W09G3.8, nxt-1, psme-3, gna-1, cox-7C, lin-26, lpd-2, rnf-121, ubl-5, hpl-1, emc-6, fitm-2, mrps-12, mif-3, dpy-11, mtss-1, Y116A8C.30, pat-4, flwr-1,
nfyb-1, dhhc-1, cup-2, arx-3, ubc-18, cfim-1, har-1, dhfr-1, sucl-1, M02B7.2, rpl-29, hut-1, ZK512.4, cox-6A, C47G2.3, his-74, Y54G11A.9, arx-7, unc-62, rps-21, pnpt-1, mrps-7, F49C12.11, rer-1, taf-13,
Y41E3.8, sdhd-1, arl-8, R06C1.4, C43E11.9, ergi-1, hlh-14, rfk-1, nduf-6, mrpl-16, emg-1, dpy-30, kal-1, Y57E12AL.6, snr-6, cox-5A, ergi-3, ubh-1, madf-2, mrpl-39, snr-5, ptps-1, ndab-1, let-60, F25G6.8,
hsb-1, cki-1, F53E10.6, tac-1, let-607, JC8.4, cks-1, F56B3.11, mai-2, etfa-1, T13F2.2, csc-1, trpp-1, aps-1, mlc-4, sftb-6, cox-17, aps-2, mag-1, snr-3, garr-1, flh-2, tomm-40, arx-5, snr-1,
ddp-1, arf-1, Y57G11C.33, sec-61.B, lsm-7, Y54G2A.18, apg-1, his-71, tin-9.1, mrpl-55, natb-1, elof-1, F54E7.9, cdkr-3, romo-1, rnp-2, F37F2.2, mrpl-20, cri-3, cwn-2, lsm-4, mrpl-24, coq-3, his-72, C34C12.8,
tfg-1, ceh-16, ZK795.3, pph-4.1, R07E4.3, T03F1.12, prdx-6, W04C9.2, phb-2, cni-1, set-29, serp-1.2, eif-6, ife-2, sao-1, rps-27, mig-2, art-1, rpb-7, rab-6.1, pbs-2, Y54E10A.10, vab-23, immp-1, pqn-68,
tomm-7, cht-4, pdi-2, dad-1, F45H10.2, F26D11.1, C56E6.2, spcs-1, ubc-13, trpp-5, T27E9.2, hmg-1.1, tomm-20, trpp-3, phip-1, exc-9, C07H6.2, lsm-6, ndub-3, lin-40, lsm-8, exc-4, sel-12, csn-5, blos-4
